Organism: Saccharomyces cerevisiae S288C
Source: Saccharomyces Genome Database phenotype annotations

Genes whose perturbation gives this phenotype (1):
- PHO80 (Pho80p): null, classical genetics PMID:18033801

Phenotype: resistance to chemicals: normal (cordycepin | inorganic phosphate)
Parent terms: is a resistance to chemicals: normal
